microRNA set: tRNA pseudouridine synthase activity (GO:0106029)
Species: Mus musculus
Database: miEAA, GO Annotations indirect mature

microRNAs (1):
mmu-miR-124-3p
